Organism: Homo sapiens
Source: TISSUES (Jensen lab), knowledge channel; confidence from 1 to 5
Aspect: BrendaTissueOBO

Genes annotated directly (1):
- SH3BP4 (SH3 domain binding protein 4): confidence 4, UniProtKB-RC

Term: corneal cell line
Identifier: BTO:0003221
Child terms with annotated genes: corneal fibroblast cell line (1)
